Organism: Homo sapiens
Source: ChEA3 tissue library, skin
Content: genes co-expressed with the factor in samples of this tissue

Co-expressed genes (300):
ZNF16, KLHL35, KCNK3, IFT22, SLC7A9, RP11-566K19.12, AL354828.1, AC016712.1, MISO1, EXOC3L2, DFFB, SPMIP5, TCF23, GRM6, CFAP97D1, CYP3A43, AC110926.4, BCL2L15, RP11-229P13.2, PSPN, NCMAP, ZNF583, LILRA2, RP11-58E21.1, SCN11A,
ABHD1, H2BC2P, F2RL3, LGSN, ONECUT3, NLRP12, FRRS1L, IAPP, RP11-483G21.3, C1orf167, PRXL2C, RP11-169L17.3, SVOP, HMGB1P39, SLC26A8, VENTXP4, A1BG, ARL11, AP006285.1, AP006285.2, CEACAM22P, YWHAQP5, SLC51A, RP11-583F2.1, RPS6P20,
CCDC62, PDCD6IPP2, PLA2G2C, TPTE2P2, DACT3, SLC36A3, CYP20A1, ZIM3, KCNA7, FAM153CP, SLC36A2, POLN, NPFFR1, THUMPD3P1, ZNF169, GIMAP2, RP11-809N15.3, ASB18, C1QBPP1, CTD-2325A15.3, AC156455.2, MORN3, CDC20B, PTCHD1, ACOXL,
PCDHGA8, PDILT, LRRC36, CTRC, ADGRD2, FCAR, ZNF785, LINC03042, RP11-567M21.3, OR51E2, RP11-325P15.1, ATP1A4, ZDHHC8BP, PBOV1, CATSPERG, SPIB, AC005281.1, ABCC6, LILRB1, FAM227A, HAMP, RHBG, CYP1A2, PIGP, ZNF385C,
ZNF713, APOC1P1, RP11-153I24.5, MRPS17P1, CDH7, ADAM29, CD300LD, CD300LG, ATP6V0D2, TSLIG3C, DNAJC22, RP11-124D2.7, ACBD7, MYT1L, KIF6, USE1, SIGLEC11, PLEKHD1, PPP5D1P, LYL1, CTD-2521M24.4, CCDC198, MEFV, MYCBPAP, ZNF556,
PAAF1, AC111200.2, UBOX5, ZNF382, TERB1, RP11-586D19.1, CTC-543D15.1, ARID5B, STMND1, IQCC, TBXA2R, PRR27, DRC8, IYD, PDE4C, HYAL4, AGXT, AQP6, DGKB, RP11-648O15.1, MDS2, PINLYP, AAMDC, SCIMP, TAF1L,
PABPC1P11, NPHS1, FAM186A, TLCD3B, ANKRD62, WNT9B, USHBP1, NOS2P3, MTFMT, CSTL1, KCNE1, LRRD1, RBM22P2, NMNAT1, ZKSCAN3, BEND2, PRR19, TMEM78, SCN3B, UNGP1, KCTD19, GOLGA6L22, TMEM213, GP2, SYT5,
IZUMO2, RP11-346I3.2, G6PC1, FFAR4, CAPZA1, YWHAQP7, ZNF557, RP11-286N22.8, LILRA6, RP11-333E13.4, TLR10, CFAP74, OLA1P2, RP11-44F14.1, CFAP299, LRTOMT, RP11-15G8.1, C5AR2, SPACA9, CNBD2, RP11-466F5.6, ZNF774, PTGES3L, MTCO1P25, MKRN9P,
BNIP3P28, RP11-804M7.1, MOBP, WASHC2EP, EIF1AD, KCNE3, AL049794.1, RP11-23E10.4, AC005176.2, FRMPD3, ZNF665, SAG, DAND5, DOCK8-AS1, HCAR1, SMIM31, STRC, SLC13A5, MSANTD1, CTB-167G5.6, SLC25A51, CDH18, FNIP1, WDR31, AC009967.3,
ZNF969P, AC063976.7, XKR5, RP11-678D18.1, SLC5A5, TRIM73, CLEC4C, CHST6, C2orf81, SLC28A2, SH2D6, CINP, IZUMO1, PMM1, EXD1, TMEM266, AK9, CLNK, SLC52A1, SLC25A34, PDZD7, TMEM105, TMEM130, RP11-624J6.2, AGBL4,
RP11-77H9.1, GEMIN6, SNTG1, STRN3, NDUFA5P6, HSCB, ACSL6, CTC-281F24.3, ZNF835, FBXW10, NIBAN3, TTC16, SEPTIN7P1, IAH1, RP11-208P4.1, FCRL2, HSD17B13, CTCFL, NAP1L6P, ACTG1P9, RPLP0P2, CRTAM, RSPH10B2, TASL, WHAMM,
CRX, RP11-331F4.4, HAP1, RP11-43D4.2, WDR93, ST18, GYG2P1, SLAMF6, RP11-231P20.6, ZNF554, SIGLEC8, RP11-597G23.1, KHDC1, VSIG1, SLC27A5, PRLHR, SLC48A1, CA5A, SPACA6, OTUD6A, ADRA1A, TBX6, ZBTB8B, NR1I3, ZNF843

Transcription factor: ZSCAN22 (zinc finger and SCAN domain containing 22)
